Organism: Caenorhabditis elegans
Source: WormEnrichr library GO Biological Process AutoRIF Predicted zscore
Set type: genes predicted for the term from their co-expression with genes already linked to it

Genes (200):
acs-13, act-2, aho-3, ani-1, aptf-3, apx-1, athp-1, C08F8.3, C16C10.1, C27C12.3, C27D9.1, C50B6.3, C50E3.5, C50F2.2, car-1, cash-1, cbd-1, ccep-97, cdc-25.1, cdc-48.1, cdt-2, ced-2, ced-3, ced-9, cey-2,
cgh-1, chin-1, chs-1, cpar-1, cpb-3, cpg-1, cpg-2, ctf-4, cye-1, cyk-4, cyp-31A2, cyp-31A3, D1044.6, D2030.8, daf-18, daz-1, dgtr-1, dna-2, dnsn-1, drsh-1, dscc-1, efa-6, egg-1, egg-2, egg-3,
elli-1, ergo-1, exo-3, F19B10.5, F31F6.1, F33E11.3, F43D2.2, F46B6.5, F52B5.2, F54D11.3, F54E12.2, F56C9.6, fem-2, gfat-1, gfat-2, gla-3, gld-3, gld-4, gldi-5, gln-5, gln-6, glp-1, gls-1, gon-14, gsox-1,
gyg-2, H04D03.2, haps-1, hat-1, hcp-1, hcp-4, hpo-40, hrde-1, hsr-9, icp-1, ifet-1, ima-1, ima-2, isw-1, jhdm-1, K09E3.7, K11H3.4, K12D12.5, kca-1, kin-4, klp-19, lat-1, lex-1, lin-54, lotr-1,
marc-3, mcm-10, mcm-2, meg-1, mei-1, mei-2, memi-1, memi-2, memi-3, mes-4, mex-1, mex-5, mip-2, mre-11, mrp-4, nasp-2, nefr-1, nemp-1, nos-3, npp-14, npp-7, npp-9, nse-1, ntl-2.2, oma-2,
oops-1, orc-1, par-3, parp-1, perm-1, picc-1, pig-1, plk-1, plk-2, plk-3, pold-1, pqn-59, ptc-1, puf-11, puf-3, puf-5, puf-6, pup-2, R04D3.3, rad-51, rae-1, rbm-26, rcor-1, rde-3, rga-3,
rme-2, rnp-8, rskn-1, samp-1, scc-1, sel-5, sep-1, set-14, sgo-1, snpc-1.2, spe-39, sqv-5, sumv-1, sup-17, swsn-7, T01C3.3, T07C4.3, T10C6.7, T19B4.5, T20F5.6, T24D1.2, T24D1.3, T26A8.4, tbc-2, tbc-20,
tdc-1, tpxl-1, tres-1, unc-59, usp-48, W03C9.2, W04A8.6, W06B4.1, wago-1, wago-4, wdr-20, wdr-5.3, wee-1.3, xnd-1, xpf-1, xpo-1, Y105E8A.14, Y43E12A.3, Y53C12A.11, Y57A10A.31, Y65A5A.2, zen-4, ztf-20, zwl-1, zyg-12

Gene set: mitotic cell cycle phase transition (GO:0044772)
